Organism: Mus musculus
Source: miEAA, GO Annotations indirect mature

microRNAs (49):
- mmu-let-7b-5p
- mmu-miR-101a-3p
- mmu-miR-106a-5p
- mmu-miR-10b-5p
- mmu-miR-124-3p
- mmu-miR-135a-5p
- mmu-miR-135b-5p
- mmu-miR-138-5p
- mmu-miR-140-5p
- mmu-miR-17-5p
- mmu-miR-181a-5p
- mmu-miR-1843a-5p
- mmu-miR-190a-5p
- mmu-miR-19b-3p
- mmu-miR-1a-3p
- mmu-miR-1b-5p
- mmu-miR-206-3p
- mmu-miR-20a-5p
- mmu-miR-222-3p
- mmu-miR-291a-3p
- mmu-miR-291b-3p
- mmu-miR-294-3p
- mmu-miR-295-3p
- mmu-miR-297b-3p
- mmu-miR-302d-3p
- mmu-miR-324-3p
- mmu-miR-329-3p
- mmu-miR-335-3p
- mmu-miR-340-5p
- mmu-miR-362-3p
- mmu-miR-370-3p
- mmu-miR-375-3p
- mmu-miR-425-5p
- mmu-miR-466a-3p
- mmu-miR-466b-3p
- mmu-miR-466c-3p
- mmu-miR-466d-3p
- mmu-miR-466e-3p
- mmu-miR-466f-3p
- mmu-miR-466i-3p
- mmu-miR-466m-3p
- mmu-miR-466n-3p
- mmu-miR-466o-3p
- mmu-miR-466p-3p
- mmu-miR-467g
- mmu-miR-543-3p
- mmu-miR-669m-3p
- mmu-miR-7b-5p
- mmu-miR-93-5p

microRNA set: negative regulation of DNA biosynthetic process (GO:2000279)
